nuclear inner membrane
Drosophila melanogaster, FlyBase phenotype annotations (phenotypic class, or the anatomical structure affected)

Genes whose perturbation gives this phenotype (1):
- LamC (Lamin C): LamC<EX187> (larval stage) PMID:19855837
